GO term: endoplasmic reticulum polarization
Species: Sus scrofa
Database: Gene Ontology annotations
Description: The endoplasmic reticulum organization process that results in the structure of the endoplasmic reticulum being oriented in the cell. Endoplasmic reticulum polarization serves as a mechanism to compartmentalize cellular activities and to establish cell polarity.
Identifier: GO:0061163
Synonyms: ER polarization
Parent terms: is a endoplasmic reticulum organization
Aspect: biological process
Evidence codes: IEA electronic annotation

Genes annotated directly (1):
- SHTN1 (shootin 1): involved in, IEA
